Organism: Homo sapiens
Source: Gene Ontology annotations
Aspect: molecular function
Evidence codes: IBA biological aspect of ancestor; IDA direct assay; IEA electronic annotation

Genes annotated directly (1):
- SIRT5 (sirtuin 5): enables, IDA PMID:21908771; IDA PMID:22076378; IDA PMID:24703693; IEA; 1 more

GO term: protein-malonyllysine demalonylase activity
Catalysis of the reaction: N(6)-malonyl-L-lysyl-[protein] + NAD+ + H2O = 2''-O-malonyl-ADP-D-ribose + nicotinamide + L-lysyl-[protein].
Identifier: GO:0036054
Synonyms: peptidyl-malonyllysine demalonylase activity; protein lysine demalonylation activity; protein malonyl lysine demalonylation activity
Parent terms: is a hydrolase activity, acting on carbon-nitrogen (but not peptide) bonds, in linear amides; is a catalytic activity, acting on a protein
